Disease: anaplastic astrocytoma
Species: Rattus norvegicus
Database: Rat Genome Database disease ontology annotations
Description: A malignant astrocytoma that is characterized by cells with regular, round to oval nuclei.
Identifier: DOID:3078
Synonyms: anaplastic astrocytomas; grade III astrocytic tumor; grade III astrocytoma; grade III astrocytomas
Parent terms: is a malignant astrocytoma
Child terms with annotated genes: IDH-mutant anaplastic astrocytoma (10); high-grade astrocytoma with piloid features (5)
Evidence codes: ISO sequence orthology

Genes annotated directly (1):
- Kras (KRAS proto-oncogene, GTPase): ISO PMID:19179066

Further genes annotated to more specific terms (12):
Arid1a Atrx Dicer1 Epcam Fgfr1 Mlh3 Nf1 Pdgfra Pik3ca Pot1 Rad54l Tp53
